Gene set: regulation of extrinsic apoptotic signaling pathway
Species: Homo sapiens
Database: Harmonizome dataset GO Biological Process Annotations 2015
Description: Any process that modulates the frequency, rate or extent of extrinsic apoptotic signaling pathway. (Gene Ontology, GO_2001236)
Link: http://amigo.geneontology.org/amigo/term/GO:2001236
Set type: biological process

Genes (154):
ACVR1, AGT, AGTR2, AKT1, AR, ARHGEF2, BAX, BCL10, BCL2, BCL2L1, BCL2L10, BID, BIRC6, BMP5, BMPR1B, BRCA1, CASP8, CAV1, CFLAR, COL2A1, CSF2, CTNNA1, CTTN, CX3CL1, CX3CR1,
CYLD, DAB2, DAPK1, DAPK3, DBH, DEDD2, DEPTOR, ELAPOR1, EYA1, FADD, FAF1, FAS, FASLG, FEM1B, FGA, FGB, FGF10, FGFR1, FGG, FYN, G0S2, GAS1, GATA1, GCLC, GCLM,
GDNF, GFRAL, GPER1, GPX1, GSTP1, HGF, HMGB2, HMOX1, HTRA2, HTT, HYAL2, ICAM1, IFI6, IGF1, IL19, IL1A, IL1B, IL4, IL7, INHBA, ITGA6, ITGAV, ITM2C, JAK3, LGALS3,
LMNA, LTBR, MADD, MAL, MAP2K5, MAPK7, MCL1, NF1, NOL3, NOS3, NRP1, PAK2, PAK5, PARK7, PDIA3, PEA15, PELI3, PF4, PHIP, PIDD1, PMAIP1, PML, PPP1CA, PPP2R1A, PPP2R1B,
PSEN2, PSME3, PYCARD, RAF1, RB1CC1, RBCK1, RELA, RET, RFFL, RIPK1, RNF34, RPS6KB1, RUNX3, SCG2, SCRT2, SERPINE1, SFRP1, SFRP2, SGMS1, SH3RF1, SIAH2, SIGLEC1, SKIL, SNAI2, SP100,
SRC, SRPX, STK3, STK4, STRADB, STX4, TCF7L2, TERT, TGFB2, TGFBR1, THBS1, TMBIM1, TMC8, TNF, TNFAIP3, TNFRSF10A, TNFRSF10B, TNFRSF12A, TNFSF10, TRADD, TRAF1, TRAF2, TRPS1, UNC5B, WWOX,
YAP1, ZC3HC1, ZMYND11, ZSWIM2
